Transcription factor: CPEB1 (cytoplasmic polyadenylation element binding protein 1)
Species: Homo sapiens
Database: ChEA3, ARCHS4 co-expression library
Content: the 300 genes whose expression follows the factor's most closely across public RNA-seq samples

Co-expressed genes (300):
FGF8 KAT7 EEF1A1P31 SPATA17 ARHGEF26 ANK3 DPP6 ZNF688 SLC60A2P1 ZNHIT1 PCDHB1 NMD3 RPS3AP46 PRRT2 RNF215 HMGN1P14 UBXN6 LYPD4 ANKS1B RIT1 CNR2 PLD5 SLC2A4 CNNM2 MTHFD2P1
SRGAP1 OSBPL6 ZNF333 SHOX PLAG1 PPARA GDPGP1 NAALADL2 EYA1 PDZD7 RHD HNRNPA1P40 RBM22P2 ALG14 GPR35 DNAJB5P1 ZNF414 MARVELD2 PGBD4 KLLN PCNX2 GPR85 NTNG1 MARCKSL1P2 BTBD7P1
RAB12 SULT1A1 PDGFA CDKL1 MMAB HNRNPA1P54 RPSAP48 EMX2 CACNA1A ZNF66 CLDN11 CCNI2 LRRC37A BCDIN3D INPP5F SLITRK4 SUZ12P1 CCBE1 RAD54L2 SLITRK5 HTATSF1P1 NEUROD1 SPATA4 GPLD1 NEUROD2
RIC8B DCUN1D3 GFOD1 MIX23 ZNF26 MYO3B RPS6KA6 PTGR3 SCLY GABBR2 PPM1K ZNF462 DAW1 USP27X TNRC6B MIXL1 ZBTB20 FKBP9P1 ZSWIM1 NOG GJD2 ADRB1 LIPH SCUBE1 MGA
STPG1 PLEKHA3 ZNG1C LRTM1 RPS2P45 SYT14 CEP43 RAD52 HS3ST1 ZC3H8 KCNJ2 PIAS2 BPNT1 DPPA3P2 TRIM72 NABP1 RPGRIP1 PPIL6 VRK3 SEZ6 CNOT7 FADS3 CELF4 ZNF395 HEPACAM
DNMT3A KCNJ3 PDE11A ZNF578 ARID3A RNF152 AFMID FAM124A ARHGEF10 SFI1 NOVA2 PTGIR SENP2 METTL2A RGS16 DNASE1 RHOXF2B SAG SCYL3 GSTO2 RNF150 EFR3B MAS1 GDF9 GMFB
TTC39C SAMD12 YIPF4 SST ZBTB8B STK31 FBXL17 VDAC1P8 SPG7 HNRNPA1P8 APOOL PLCE1 CRB1 LPIN3 SYCP3 GEMIN6 ERCC4 TFAP4 COL8A1 FAM76A HOXA5 PRKAR2A CD47 KSR2 RNF122
TTC28 ZBTB8A CELF5 ESRRB USF1 ZNF493 UBE2D4 CADM1 USP8 ARID5B UBTFL9 EXOSC6 SLC25A48 TRIM41 GANAB ZNF70 ARK2C BAP1 MIA2 KPNA7 TNFSF13B NCAPD2P1 NEK8 SDC3 ISY1-RAB43
MAP7D2 ZNF840P ZNF397 IRF2BPL MTND1P23 SENP5 RPLP0P2 HNRNPK AVL9 CA5A WIPF2 UBTFL11 TUBBP5 TUBB7P MOGAT3 GCM1 U2AF2 DPPA3 FLII PDE8B MARVELD3 SLC25A45 WNT3 NEGR1 ZAR1L
DNAL1 NIFKP4 BROX ZNF280B APH1A NEFH RSRC1 ME2 GANC SCRG1 RIMS2 FAM184B PPM1N GPM6A POU2F3 MOGS BLTP2 KIF3B LIN52 GBP1P1 SLC30A7 PLA2G4C ZNF557 NLRP9 MYO15A
WEE2 COG8 TUBB8P9 TUBB8B SERAC1 RILPL1 PPIAL4G MAST4 YY1 WDR1 RAB1B SDF4 INPPL1 ACTL8 CNKSR2 TTC7B MEMO1 NPFFR1 ZNG1E THAP5 RBFOX3 BEX1 ZNF320 P4HB ZNF284
ZNF891 UBE2W CFAP58 SEC61A1 GPATCH2 EIF4G1 CAMK2B NEDD4L TMEM68 CEP41 UPF1 SLITRK2 TPRXL DAAM1 B3GNT7 UNC13C AKT1 MYH9 SZRD1 ZNF483 PRKCSH LASP1 H4C15 RNASEH2B KLHL30
